GO term: protein sequestering activity
Species: Xenopus laevis
Database: Gene Ontology annotations
Description: Binding to a protein to prevent it from interacting with other partners or to inhibit its localization to the area of the cell or complex where it is active.
Identifier: GO:0140311
Parent terms: is a molecular sequestering activity
Aspect: molecular function
Evidence codes: ISS sequence or structural similarity

Genes annotated directly: enables, ISS (6):
- ywhaz.L (tyrosine 3-monooxygenase/tryptophan 5-monooxygenase activation protein zeta L homeolog)
- smo.L (smoothened, frizzled class receptor L homeolog)
- impact.L (impact RWD domain protein L homeolog)
- ywhag.L (tyrosine 3-monooxygenase/tryptophan 5-monooxygenase activation protein gamma L homeolog)
- smo.S (smoothened, frizzled class receptor S homeolog)
- ywhag.S (tyrosine 3-monooxygenase/tryptophan 5-monooxygenase activation protein gamma S homeolog)
